# Acute pulmonary embolism

Organism: Homo sapiens
Source: miEAA, MNDR precursor

microRNAs (1):
- hsa-mir-134
